# MYL12A

Organism: Homo sapiens
Source: miEAA, NPInter mature

microRNAs (55):
hsa-miR-103b, hsa-miR-1292-5p, hsa-miR-130b-3p, hsa-miR-135a-5p, hsa-miR-135b-3p, hsa-miR-138-2-3p, hsa-miR-142-3p, hsa-miR-145-3p, hsa-miR-146a-3p, hsa-miR-15b-5p, hsa-miR-16-1-3p, hsa-miR-186-3p, hsa-miR-191-3p, hsa-miR-195-3p, hsa-miR-196a-3p, hsa-miR-196b-3p, hsa-miR-202-3p, hsa-miR-216a-3p, hsa-miR-24-2-5p, hsa-miR-29a-3p, hsa-miR-3121-3p, hsa-miR-3123, hsa-miR-3145-3p, hsa-miR-320a-3p, hsa-miR-320b,
hsa-miR-320c, hsa-miR-320d, hsa-miR-337-3p, hsa-miR-340-3p, hsa-miR-421, hsa-miR-424-5p, hsa-miR-4251, hsa-miR-4253, hsa-miR-4324, hsa-miR-4329, hsa-miR-4429, hsa-miR-486-3p, hsa-miR-497-3p, hsa-miR-503-3p, hsa-miR-518a-3p, hsa-miR-5195-3p, hsa-miR-520d-3p, hsa-miR-520g-3p, hsa-miR-520h, hsa-miR-524-3p, hsa-miR-527, hsa-miR-580-3p, hsa-miR-622, hsa-miR-630, hsa-miR-633,
hsa-miR-647, hsa-miR-655-3p, hsa-miR-656-3p, hsa-miR-873-5p, hsa-miR-9-3p
